GO0043496 regulation of protein homodimerization activity
Homo sapiens, miEAA, miRWalk GO mature

microRNAs (54):
hsa-let-7a-5p, hsa-let-7b-5p, hsa-let-7c-5p, hsa-miR-1-3p, hsa-miR-103a-3p, hsa-miR-122-5p, hsa-miR-124-3p, hsa-miR-125a-5p, hsa-miR-125b-5p, hsa-miR-136-5p, hsa-miR-143-3p, hsa-miR-148a-3p, hsa-miR-148b-3p, hsa-miR-153-3p, hsa-miR-15a-5p, hsa-miR-15b-5p, hsa-miR-16-5p, hsa-miR-17-5p, hsa-miR-181a-5p, hsa-miR-181b-5p, hsa-miR-181c-5p, hsa-miR-181d-5p, hsa-miR-182-5p, hsa-miR-192-5p, hsa-miR-193b-3p,
hsa-miR-195-5p, hsa-miR-196b-5p, hsa-miR-200b-3p, hsa-miR-200c-3p, hsa-miR-204-5p, hsa-miR-20a-5p, hsa-miR-21-5p, hsa-miR-215-5p, hsa-miR-221-3p, hsa-miR-24-2-5p, hsa-miR-296-5p, hsa-miR-29a-3p, hsa-miR-29b-3p, hsa-miR-29c-3p, hsa-miR-30a-5p, hsa-miR-34a-5p, hsa-miR-34b-3p, hsa-miR-34b-5p, hsa-miR-34c-5p, hsa-miR-365a-3p, hsa-miR-375-3p, hsa-miR-429, hsa-miR-449a, hsa-miR-451a, hsa-miR-504-5p,
hsa-miR-630, hsa-miR-7-5p, hsa-miR-92a-3p, hsa-miR-96-5p
